Organism: Canis lupus familiaris
Source: Gene Ontology annotations
Aspect: molecular function
Evidence codes: IEA electronic annotation

Genes annotated directly (2):
- OTOG (otogelin): enables, IEA
- OTOGL (otogelin like): enables, IEA

GO term: alpha-L-arabinofuranosidase activity
Catalysis of the hydrolysis of terminal non-reducing alpha-L-arabinofuranoside residues in alpha-L-arabinosides.
Identifier: GO:0046556
Synonyms: polysaccharide alpha-L-arabinofuranosidase activity
Parent terms: is a hydrolase activity, hydrolyzing O-glycosyl compounds
